GO term: spliceosomal snRNP assembly
Species: Drosophila melanogaster
Database: Gene Ontology annotations
Description: The aggregation, arrangement and bonding together of one or more snRNA and multiple protein components to form a ribonucleoprotein complex that is involved in formation of the spliceosome.
Identifier: GO:0000387
Parent terms: is a protein-RNA complex assembly; part of mRNA splicing, via spliceosome
Child terms with annotated genes: spliceosomal tri-snRNP complex assembly (20)
Aspect: biological process
Evidence codes: IBA biological aspect of ancestor; IDA direct assay; IEA electronic annotation; IMP mutant phenotype; ISS sequence or structural similarity; NAS non-traceable author statement

Genes annotated directly (12):
- Gem3 (Gemin 3): involved in, NAS PMID:30563832; ISS; IBA
- rig (rigor mortis): involved in, NAS PMID:30563832; ISS; IBA
- snRNP-U1-C (small ribonucleoprotein particle U1 subunit C): involved in, IEA
- SmD1 (Small ribonucleoprotein particle protein SmD1): involved in, IEA; IBA
- CG7102 (uncharacterized protein): involved in, ISS
- SmD3 (Small ribonucleoprotein particle protein SmD3): involved in, IEA; IBA
- Gem2 (Gemin 2): involved in, IDA PMID:18621711; NAS PMID:30563832; IEA; ISS; 1 more
- Glos (Gaulos): involved in, NAS PMID:30563832
- Gem4c (Gemin 4c): involved in, NAS PMID:30563832
- Gem4b (Gemin 4b): involved in, NAS PMID:30563832
- icln (icln): involved in, IEA; IBA
- Smn (survival motor neuron): involved in, IMP PMID:17353360; IDA PMID:18621711; IMP PMID:22813737; NAS PMID:30563832

Genes annotated directly: involved in, IBA (4):
CG17768 SmD2 SmE wmd

Complexes and other annotated entities (3):
- Survival motor neuron complex, Gem4B variant: involved in, NAS PMID:30563832
- Survival motor neuron complex, Gem4A variant: involved in, NAS PMID:30563832
- Survival motor neuron complex, Gem4C variant: involved in, NAS PMID:30563832

Further genes annotated to more specific terms (20):
CG12320, CG6674, holn1, Prp31, Prp6, snRNA:U4:25F, snRNA:U4:38AB, snRNA:U4:39B, snRNA:U4atac, snRNA:U5:14B, snRNA:U5:23D, snRNA:U5:34A, snRNA:U5:35D, snRNA:U5:38ABa, snRNA:U5:38ABb, snRNA:U5:63BC, snRNA:U6:96Aa, snRNA:U6:96Ab, snRNA:U6:96Ac, snRNA:U6atac
